Organism: Homo sapiens
Source: DisGeNET, all sources
Class: Congenital Abnormality

Score 0.1 to 0.3 (9):
FGFR1, GATA6, KRAS, TBX1, SEMA3E, CHD7, SMG9, MMP21, DIS3L2

Score below 0.1, mostly text-mined (4):
CFD FOXC2 HOXA1 HTC2

Disease: Interrupted aortic arch
UMLS: C0152419
